Organism: Mus musculus
Source: miEAA, miRWalk GO mature

microRNAs (14):
mmu-let-7b-5p, mmu-miR-124-3p, mmu-miR-125b-5p, mmu-miR-184-3p, mmu-miR-194-5p, mmu-miR-19b-3p, mmu-miR-1a-3p, mmu-miR-297a-5p, mmu-miR-301b-3p, mmu-miR-324-5p, mmu-miR-326-3p, mmu-miR-340-5p, mmu-miR-466h-5p, mmu-miR-7b-5p

microRNA set: GO0008406 gonad development
